Guide to Pharmacology Chemical Ligands of Receptors
Organism: Homo sapiens
Source: Harmonizome
Chemical ligand-receptor interactions curated by experts

retinol: NR2C2
  A retinoid consisting of 3,7-dimethylnona-2,4,6,8-tetraen-1-ol substituted at position 9 by a 2,6,6-trimethylcyclohex-1-en-1-yl group (geometry of the four exocyclic double bonds is not specified). (Chemical Entities of Biological Interest Ontology, CHEBI_50211)
GIP-(10-30): GIPR
propranolol: ADRB2, ADRB3, SLC10A1
  A propanolamine that is propan-2-ol substituted by a propan-2-ylamino group at position 1 and a naphthalen-1-yloxy group at position 3. (Chemical Entities of Biological Interest Ontology, CHEBI_8499)
clofibrate: PPARA
  A carboxylic ester that is the ethyl ester of clofibric acid. (Chemical Entities of Biological Interest Ontology, CHEBI_3750)
NPC 17731: BDKRB1, BDKRB2
nor-binaltorphimine: OPRD1, OPRK1, OPRM1
  An isoquinoline that has formula C40H43N3O6. (Chemical Entities of Biological Interest Ontology, CHEBI_81529)
spiradoline: OPRK1
atorvastatin lactone: HMGCR
agmatine: ASIC3
  A primary amino compound that has formula C5H14N4. (Chemical Entities of Biological Interest Ontology, CHEBI_17431)
compound (+)17a [PMID:20363624]: HCAR2
methoxamine: ADRA1A, ADRA1B, ADRA1D
sarafotoxin S6b: EDNRA
E7: C3AR1
SNAP 37889: GALR2, GALR3
galanin(2-29) (pig): GALR1, GALR2, GALR3
sauvagine: CRHR1, CRHR2
suprofen: PTGS1, PTGS2
Lys-CoA: EP300, KAT2B
fMet-Leu-Phe-Glu: FPR1
cipralisant: HRH3
Cpd B [PMID:18477808]: FFAR1
12S-HPETE: TRPV1
  The (S)-enantiomer of 12-HPETE. (Chemical Entities of Biological Interest Ontology, CHEBI_15626)
abiraterone: CYP17A1
galanin(3-30) (human): GALR2
BIM 23056: SSTR2, SSTR3, SSTR5
fluticasone propionate: NR3C1
  A trifluorinated corticosteroid that consits of 6alpha,9-difluoro-11beta,17alpha-dihydroxy-17beta-{[(fluoromethyl)sulfanyl]carbonyl}-16-methyl-3-oxoandrosta-1,4-diene bearing a propionyl substituent at position 17; has anti-inflammatory, anti-asthmatic and anti-allergic activity. (Chemical Entities of Biological Interest Ontology, CHEBI_31441)
MRS2578: P2RY6
MRS1086: ADORA1, ADORA2A
motilin-(1-12) (human): MLNR
minodronic acid: FDPS, GGPS1
